# Genes targeted by miRNAs in adipocytes

Organism: Homo sapiens
Source: Harmonizome dataset WikiPathways Pathways 2024
Set type: pathway
Association: protein-pathway associations from curated pathways
Measurement: association by literature curation

Genes (13):
- ERG (ETS transcription factor ERG)
- GJA1 (gap junction protein alpha 1)
- HAND2 (heart and neural crest derivatives expressed 2)
- HCN2 (hyperpolarization activated cyclic nucleotide gated potassium and sodium channel 2)
- HCN4 (hyperpolarization activated cyclic nucleotide gated potassium channel 4)
- HDAC4 (histone deacetylase 4)
- IGF1 (insulin like growth factor 1)
- KCNE1 (potassium voltage-gated channel subfamily E regulatory subunit 1)
- KCNJ2 (potassium inwardly rectifying channel subfamily J member 2)
- KCNQ1 (potassium voltage-gated channel subfamily Q member 1)
- PTBP2 (polypyrimidine tract binding protein 2)
- SRF (serum response factor)
- TMSB4X (thymosin beta 4 X-linked)

Link: https://www.wikipathways.org/pathways/WP1992.html
